FGF12
Homo sapiens, miEAA, NPInter mature

microRNAs (42):
- hsa-miR-103a-2-5p
- hsa-miR-105-3p
- hsa-miR-107
- hsa-miR-1264
- hsa-miR-200a-3p
- hsa-miR-200b-3p
- hsa-miR-200c-3p
- hsa-miR-216a-3p
- hsa-miR-218-1-3p
- hsa-miR-218-2-3p
- hsa-miR-221-3p
- hsa-miR-224-3p
- hsa-miR-302a-3p
- hsa-miR-302c-3p
- hsa-miR-3065-3p
- hsa-miR-3128
- hsa-miR-3157-5p
- hsa-miR-3163
- hsa-miR-3180-3p
- hsa-miR-330-3p
- hsa-miR-331-3p
- hsa-miR-342-3p
- hsa-miR-34a-3p
- hsa-miR-371a-3p
- hsa-miR-373-3p
- hsa-miR-380-3p
- hsa-miR-4310
- hsa-miR-497-3p
- hsa-miR-512-3p
- hsa-miR-522-3p
- hsa-miR-526b-3p
- hsa-miR-548c-3p
- hsa-miR-548p
- hsa-miR-550a-3p
- hsa-miR-551b-3p
- hsa-miR-578
- hsa-miR-592
- hsa-miR-600
- hsa-miR-616-3p
- hsa-miR-664a-3p
- hsa-miR-875-3p
- hsa-miR-892b
